# dGTPase activity (GO:0008832)

Organism: Homo sapiens
Source: miEAA, GO Annotations indirect mature

microRNAs (25):
- hsa-miR-130b-5p
- hsa-miR-1470
- hsa-miR-155-5p
- hsa-miR-181a-5p
- hsa-miR-192-5p
- hsa-miR-1976
- hsa-miR-215-5p
- hsa-miR-30a-5p
- hsa-miR-3124-3p
- hsa-miR-3667-3p
- hsa-miR-4279
- hsa-miR-4667-3p
- hsa-miR-4722-3p
- hsa-miR-4740-3p
- hsa-miR-498-5p
- hsa-miR-627-3p
- hsa-miR-642a-5p
- hsa-miR-6727-3p
- hsa-miR-6734-3p
- hsa-miR-6747-3p
- hsa-miR-6778-3p
- hsa-miR-6817-3p
- hsa-miR-6868-3p
- hsa-miR-6873-3p
- hsa-miR-7110-3p
